Organism: Xenopus laevis
Source: Gene Ontology annotations
Aspect: biological process
Evidence codes: ISS sequence or structural similarity

Genes annotated directly (2):
- tmem53.S (transmembrane protein 53 S homeolog): acts upstream of or within, ISS
- tmem53.L (transmembrane protein 53 L homeolog): acts upstream of or within, ISS

Further genes annotated to more specific terms (10):
- alkbh5.L (alkB homolog 5, RNA demethylase L homeolog)
- cpsf6.S (cleavage and polyadenylation specific factor 6 S homeolog)
- dhx9.L (DEAH-box helicase 9 L homeolog)
- mdfic.S (MyoD family inhibitor domain containing S homeolog)
- ncbp2.L (nuclear cap binding protein subunit 2 L homeolog)
- nsun2.S (NOP2/Sun RNA methyltransferase 2 S homeolog)
- pik3r1.S (phosphoinositide-3-kinase regulatory subunit 1 S homeolog)
- tpr.S (translocated promoter region, nuclear basket protein S homeolog)
- zic1.S (Zic family zinc finger 1 S homeolog)
- zpr1.L (ZPR1 zinc finger L homeolog)

GO term: regulation of nucleocytoplasmic transport
Any process that modulates the frequency, rate or extent of the directed movement of substances between the nucleus and the cytoplasm.
Identifier: GO:0046822
Parent terms: is a regulation of intracellular transport
Regulates: regulates nucleocytoplasmic transport
Child terms with annotated genes: regulation of protein import into nucleus (5); negative regulation of nucleocytoplasmic transport (2); positive regulation of nucleocytoplasmic transport (7); regulation of protein export from nucleus (1); regulation of RNA export from nucleus (6)
